Organism: Homo sapiens
Source: LncTarD

Positively regulated targets (3):
- BCL2 (BCL2 apoptosis regulator): Pancreatic cancer, cell growth(+);apoptosis process(+); PMID 27470572
- KIT (KIT proto-oncogene, receptor tyrosine kinase): Gastrointestinal stromal tumor, interact with protein, chemoresistance(+); Myeloid leukemia, cell growth(-); PMID 29423012, 25928165
- PCNA (proliferating cell nuclear antigen): Pancreatic cancer, cell growth(+);apoptosis process(+); PMID 27470572

Negatively regulated targets (2):
- IGF1R (insulin like growth factor 1 receptor): Gastrointestinal stromal tumor, apoptosis process(+); PMID 31166382
- MIR203A (microRNA 203a): Malignant glioma, sponge, cell growth(+);cell migration(+); PMID 28600863

Regulator (lncRNA or gene): CCDC26 (CCDC26 long non-coding RNA)
